Transcription factor: ZNF567 (zinc finger protein 567)
Species: Homo sapiens
Database: ChEA3 tissue library, adipose
Content: genes co-expressed with the factor in samples of this tissue

Co-expressed genes (300):
ZNF283, ZNF583, ZNF225, ABRAXAS1, RP11-286N22.8, FGGY, GNB5, ZNF490, ZNF773, PABIR3, RP11-586D19.1, MRPS17P1, IQANK1, ZFP82, ZNF765, RP11-849H4.2, SVOP, OPRD1, GABRG3, DNAAF4, SNIP1, AC156455.2, MDH1B, CFAP92, SRARP,
SLC44A3-AS1, RPH3A, SLC26A8, ZNF554, ZNF605, DFFB, ZNF714, METTL15, ZNF774, LINC00680, DNAL1, CTD-2311M21.2, NMNAT1, PMM2, FRRS1L, WFDC1, TPTE2P2, SLC4A1AP, SLC28A2, ZNF675, FAM161A, GMEB1, TNR, CYP4F8, ZNF665,
ERICH3, EBPL, LRTM3, CNOT10, ZNF785, ALG11, ZNF343, ZNF544, ZBTB35, NYAP2, PPFIA2, TCTN2, RP5-1063M23.3, LYPD5, ZNF674, ZNF549, TSPAN10, ZNF790, CFAP251, ZNF347, ZNF470, EYA3, MYT1L, SRGAP3, ZNF396,
ZNF543, SPA17, NVL, ATP8B3, DPY19L2P2, FAM227A, DLEU1, ZNF525, WNK3, ZNF19, ZNF619, IFT38, ZKSCAN7, SMIM31, SHISAL2A, TMEM67, CMSS1, PACRGL, LRRC49, MDS2, HECW1, ECD, CHRNB4, FER1L5, ZNF486,
SKINT1L, RP11-153M7.3, TSGA13, TMF1, GTPBP10, RP11-308D16.2, FAR2P1, MUC22, GPR37L1, SMIM8, MTERF1, RP11-526A4.1, ZNF250, MCPH1, FAM161B, ZNF519, IFT81, TTC21B, TTC6, DNAI4, GABRB3, ZNF780B, AK7, DNAJC10, CATIP,
ZNF844, RP11-52B19.10, ZNF713, DDX10, AK9, SFTPB, ZRANB3, NME6, SCIMP, BCAS4, SPIN2A, LRRD1, PRR19, RP11-515E23.1, IYD, ADGRF2P, AP005901.1, ZNF555, AC007040.11, TMEM40, FUT8, FAM47E, DUSP19, ZNF365, MOCS3,
AC025335.1, PPP2R2B, CFAP20DC, ZNF701, SLC35E3, ZNF197, PCDHA9, HSD17B2, COG6, TEX9, MCF2L2, NBPF9, FLACC1, WRN, DCDC1, ZNF221, ACBD7, TTC23, TYW5, RP13-726E6.2, PTGES3L, RSPH10B2, MYOM3, KIAA2012, PAPOLG,
ZNF573, RFX4, CCDC150, LRRC57, ZNF846, KIAA0586, ZNF614, CEP76, ZCCHC7, KCNA7, IQCH, TBC1D32, ZNF556, AC008132.13, FAM227B, NIBAN3, RP5-1000K24.2, UTS2B, RHBG, MAST1, CCDC148, RPL7L1, ANKRD36BP2, LASP1NB, CFAP74,
ZNF724, CEACAM22P, MPHOSPH10, TTF2, SLC13A5, CHAF1B, ZNF382, NR1I3, ZNF716, ABHD12B, CCDC157, FIRRM, KLHL42, ZKSCAN3, ALOX12P2, ZNF766, MED17, ZNF793, ZNF649, ANKRD30B, GSG1, TANGO6, PKNOX1, AP1S3, ZSCAN20,
ANKRD62, CTB-134H23.3, ZNF791, GNG4, C4orf36, ZMYM4, RP11-624J6.2, PCDH11Y, PGM5P2, MOB1A, NOS2P3, ZNF321P, SULT2A1, HRG, SENP8, HYDIN, TXNL4B, TERB1, SCLT1, CFAP54, ZNF468, TG, CHRNA5, C12orf43, MCM9,
RSPH10B, SBF2, C12orf60, TLCD3B, RP11-231P20.2, DENND2C, MOBP, KIF6, CCDC171, ZNF620, PSPN, SV2C, SLC5A5, MAPKAPK5, MED6, HELB, TNFRSF9, ZNF969P, AC110926.4, KIF27, CA5A, ZC3H14, PCDH11X, BCAN, GPATCH2L,
DNM1P51, DLGAP3, TERF2, DGKK, RP11-10O17.1, OR7D2, OLA1P3, B3GALT5, MTAP, LRP2BP, NCMAP, GPR82, ZC3H12B, ZNF660, AL023806.1, ZNF585B, CCDC62, TNS4, ADAM3A, ROCK1P1, IWS1, SYNE4, SEPTIN7P2, TMPRSS4, IDO2
